GO term: integrin binding
Species: Xenopus tropicalis
Database: Gene Ontology annotations
Description: Binding to an integrin.
Identifier: GO:0005178
Parent terms: is a signaling receptor binding; is a protein-containing complex binding; is a cell adhesion molecule binding
Child terms with annotated genes: integrin binding involved in cell-matrix adhesion (1)
Aspect: molecular function
Evidence codes: IBA biological aspect of ancestor; IEA electronic annotation; ISS sequence or structural similarity

Genes annotated directly (1):
- cxcl12 (C-X-C motif chemokine ligand 12): enables, ISS

Genes annotated directly: enables, IEA (7):
- cd9 (CD9 protein)
- egfl6 (EGF-like-domain, multiple 6)
- lama5 (laminin subunit alpha 5)
- nisch (nischarin)
- npnt (nephronectin)
- svep1 (sushi, von Willebrand factor type A, EGF and pentraxin domain containing 1)
- thy1 (Thy-1 cell surface antigen)

Genes annotated directly: enables, IEA; IBA (4):
- LOC100494743 (intercellular adhesion molecule 5)
- LOC100494903 (intercellular adhesion molecule 5)
- LOC108644500 (intercellular adhesion molecule 3)
- LOC108646195 (uncharacterized LOC108646195)

Genes annotated directly: enables, IBA (33):
ctgfl, gpnmb, fermt1, itgb7, ccn3, ccn5, vtn, itgb5, itgb1bp1, itgbl1, ccn1, fn1, ccn4, itgb8, tln1, sema7a, ccn2, jam3, fermt2, itgb3, fermt3, ccn6, adam15, itgb2, esm1,
itgb1, LOC100485014, itgb6, lamb1, itgb4, ccn1l, tln2, nf2

Further genes annotated to more specific terms (1):
madcam1
